# TXNDC16

Organism: Homo sapiens
Source: miEAA, NPInter mature

microRNAs (15):
hsa-miR-4310, hsa-miR-4263, hsa-miR-889-3p, hsa-miR-548m, hsa-miR-495-3p, hsa-miR-382-3p, hsa-miR-943, hsa-miR-655-3p, hsa-miR-570-3p, hsa-miR-877-3p, hsa-miR-576-3p, hsa-miR-10b-3p, hsa-miR-302f, hsa-miR-628-3p, hsa-miR-1179
